Organism: Mus musculus
Source: miEAA, miRTarBase mature

microRNAs (6):
- mmu-miR-1949
- mmu-miR-3102-3p
- mmu-miR-344d-3p
- mmu-miR-344e-3p
- mmu-miR-410-3p
- mmu-miR-875-5p

microRNA set: Rbms3
